# sodium:chloride symporter activity

Organism: Gallus gallus
Source: Gene Ontology annotations
Aspect: molecular function
Evidence codes: IEA electronic annotation

Enables the transfer of a solute or solutes from one side of a membrane to the other according to the reaction: Na+(out) + Cl-(out) = Na+(in) + Cl-(in).

Genes annotated directly (3):
- SLC12A3 (solute carrier family 12 member 3): enables, IEA
- SLC6A1 (solute carrier family 6 member 1): enables, IEA
- SLC6A2 (solute carrier family 6 member 2): enables, IEA

Further genes annotated to more specific terms (12):
A0A8V0Z2H4, LOC112533511, SLC12A1, SLC12A2, SLC18A2, SLC6A11, SLC6A12, SLC6A13, SLC6A18, SLC6A4, SLC6A6, SLC6A8

Identifier: GO:0015378
Parent terms: is a monoatomic anion:sodium symporter activity; is a chloride:monoatomic cation symporter activity
Child terms with annotated genes: dopamine:sodium symporter activity (1); gamma-aminobutyric acid:sodium:chloride symporter activity (6); norepinephrine:sodium symporter activity (1); serotonin:sodium:chloride symporter activity (4); sodium:potassium:chloride symporter activity (3); neutral L-amino acid:sodium:chloride symporter activity (1)
